Organism: Homo sapiens
Source: DisGeNET, all sources
Class: Disease or Syndrome

Score 0.3 or more (11):
- APOE (apolipoprotein E)
- CCL2 (C-C motif chemokine ligand 2)
- GSTP1 (glutathione S-transferase pi 1)
- HMOX1 (heme oxygenase 1)
- TP53 (tumor protein p53)
- AGT (angiotensinogen)
- FASLG (Fas ligand)
- PLAU (plasminogen activator, urokinase)
- PODXL (podocalyxin like)
- CD163 (CD163 molecule)
- MRAS (muscle RAS oncogene homolog)

Score 0.1 to 0.3 (2):
AGER, LTB4R

Score below 0.1, mostly text-mined (56):
- PON1 (paraoxonase 1)
- IL6 (interleukin 6)
- LPA (lipoprotein(a))
- CRP (C-reactive protein)
- HGF (hepatocyte growth factor)
- MMP9 (matrix metallopeptidase 9)
- MTHFR (methylenetetrahydrofolate reductase)
- NOS3 (nitric oxide synthase 3)
- PLG (plasminogen)
- PLTP (phospholipid transfer protein)
- TNFSF4 (TNF superfamily member 4)
- SLC39A2 (solute carrier family 39 member 2)
- SHOC1 (shortage in chiasmata 1)
- ALOX5 (arachidonate 5-lipoxygenase)
- APOB (apolipoprotein B)
- CD14 (CD14 molecule)
- CYP27A1 (cytochrome P450 family 27 subfamily A member 1)
- ACE (angiotensin I converting enzyme)
- EDN1 (endothelin 1)
- CELSR2 (cadherin EGF LAG seven-pass G-type receptor 2)
- F3 (coagulation factor III, tissue factor)
- F5 (coagulation factor V)
- FGB (fibrinogen beta chain)
- GNB3 (G protein subunit beta 3)
- GSTT1 (glutathione S-transferase theta 1)
- HSPD1 (heat shock protein family D (Hsp60) member 1)
- ICAM1 (intercellular adhesion molecule 1)
- IGF1 (insulin like growth factor 1)
- IL1RN (interleukin 1 receptor antagonist)
- IL10 (interleukin 10)
- IL10RA (interleukin 10 receptor subunit alpha)
- INS (insulin)
- LIPC (lipase C, hepatic type)
- LRP1 (LDL receptor related protein 1)
- MET (MET proto-oncogene, receptor tyrosine kinase)
- MMP3 (matrix metallopeptidase 3)
- MPO (myeloperoxidase)
- NFKB1 (nuclear factor kappa B subunit 1)
- NFKBIA (NFKB inhibitor alpha)
- PPARG (peroxisome proliferator activated receptor gamma)
- PTGS2 (prostaglandin-endoperoxide synthase 2)
- REN (renin)
- CCL18 (C-C motif chemokine ligand 18)
- SELE (selectin E)
- SREBF2 (sterol regulatory element binding transcription factor 2)
- TNF (tumor necrosis factor)
- TNFRSF4 (TNF receptor superfamily member 4)
- VLDLR (very low density lipoprotein receptor)
- PTGES (prostaglandin E synthase)
- TOMM40 (translocase of outer mitochondrial membrane 40)
- MMRN1 (multimerin 1)
- EGFL7 (EGF like domain multiple 7)
- BTNL2 (butyrophilin like 2)
- PSRC1 (proline and serine rich coiled-coil 1)
- NANOS3 (nanos C2HC-type zinc finger 3)
- MIR126 (microRNA 126)

Disease: Carotid Artery Diseases
UMLS: C0007273
